KLF16
Homo sapiens, Harmonizome dataset JASPAR Predicted Human Transcription Factor Targets 2025

Kruppel-like factor 16.  (NCBI Entrez Gene Database, 83855)

Link: https://ncbi.nlm.nih.gov/gene/83855
Set type: transcription factor
Association: target gene-transcription factor associations predicted using known transcription factor binding site motifs
Measurement: association by computational motif search

Genes (2500):
TUBGCP2, ASMTL, ZNF200, TBCD, TMEM87B, CDC42EP5, TTLL12, PTPRN2, MIA3, DCHS1, SLC25A6, PCBP3, RNF212, KLHL21, RAD21L1, KLK6, SHANK3, LRIG1, WIZ, GTPBP6, CHD6, PANX2, CTAG1B, B4GALNT4, NFATC1,
PPP3CA, NCAPH2, PAOX, POLR2J3, PRSS33, LRRC4B, TFDP1, MAZ, CERS1, SHANK1, OLFM2, SLC75A1, TCF3, TMEM253, CMIP, CFAP410, LRFN1, DPEP2, POFUT2, USF2, KMT5B, ELF2, KLHL26, CTXN1, BEX2,
LNX1, PATZ1, CHKB, GDF11, PITPNM3, CACNA1H, CACNG6, CALY, POGZ, FMNL3, IQANK1, PRKCA, SLC39A13-AS1, PRR20E, CTDSPL, NRXN2, CHCT1, PACSIN2, SYNCRIP, LONP1, TAL1, ZNF787, PDGFA, RAB3B, TMEM59L,
BRD4, RORA, RPH3AL, AGPAT3, MED16, MTRR, IFT25, ZNF480, CBX2, ARHGAP39, USP12, CDYL2, LOC102724428, HMGA1, ZBTB18, ADGRL1, RAB40B, RCOR1, MAGEA1, NMT2, ASPG, SAP130, SYCP2, CLTCL1, KCNH2,
ANKRD13B, SEMA6B, ELFN2, RASGRP2, ADCY6, PRICKLE1, PER3, CDH15, CAMSAP1, JAZF1, TLE2, ZFR2, RBFA, LRRC42, FBXL3, CRLF1, MAP1LC3B, GPR153, AXIN2, UNC13D, NUCKS1, TOR1A, TAF5L, URB2, FIGNL2,
ZBTB2, FAM171A1, TCFL5, SHC2, COX6B2, TXNDC5, ANKMY1, LRRC3, LY75-CD302, ADGRB1, ETF1, JAK1, ADAMTS10, CHTF8, DERPC, FAM9A, SEL1L3, ZBTB12, DHRSX, DUX4, NONO, ISYNA1, B3GAT1, SH3BP4, ZBTB22,
SCO2, ABL2, GNG7, HCN2, CST3, ZNF367, NFYB, PHIP, TDRP, SSC5D, SCYL1, NOTCH3, TNIP2, OTUD7A, KCNJ4, MAP3K9, RHOXF2, TMEM255A, ANHX, TSPY10, DIP2C, JAG2, CCDC40, FARP2, SHROOM2,
ATXN1, ZNF592, LARP4B, DOK7, MAPK3, RAPH1, CYTH1, ZBED1, CBX4, USP22, WNT6, LOC102724560, KCNQ3, GNAQ, SEC16A, ASAP3, ADCY9, GRID1, HMGN1, ULK4, SCUBE1, GPR143, GPRIN1, HSPG2, LAMA1,
MMP23B, COL6A1, DKK3, SLC17A7, LGALS12, ZNF395, CDKN2A, GPC1, PHF21B, GNG4, SMARCA1, GATD1, NR3C2, TEAD4, IQSEC2, NRAS, HELZ2, AKT2, EEFSEC, CSNK1D, DENND4A, KLF15, SPPL3, TMSB15C, GLB1L2,
ATXN2L, SHD, SLC25A23, ACVR2B, MAOA, RAPGEF1, PXDC1, PNCK, MFSD12, TGFBRAP1, UNKL, RCAN2, POU3F1, STAU1, CORIN, PRRT4, TMEM271, ENTPD8, FBXL16, ATP2B4, PPP1R1B, PAXIP1, ELFN1, BLACAT1, LRRC27,
KLF16, CREBBP, ANKRD50, COX6A2, VEGFB, PRKAR1B, KCNJ11, ARHGDIA, CLASP1, PNPLA3, PLEC, USP49, PPP4R1, AK7, NOL4L, SYNRG, NXN, ADAM11, ANKRD36B, CACNB1, ANKRD44, RBFOX2, AKIP1, DENND2B, PCBP1,
MMP17, NLRP3, BCL11B, MEMO1, ANKRD11, KIAA0930, POTEF, PMEPA1, ARL4C, SCAMP2, FAM171A2, PIP4K2B, PPP2R3B, BRD1, STX1A, UBIAD1, PARD6G, TSEN34, CT45A8, IGLON5, NOTCH1, INSR, HOXC10, SMIM1, COG1,
SUN1, KDM5B, BAIAP2, ASMT, PCSK1N, CDON, ZNF629, POTEB3, CASKIN1, STK39, FBN3, COL18A1, NOTCH2NLB, SLC4A11, MARCHF9, MED22, ZNF236, RPUSD1, FNBP1, ZNF784, SLC26A1, ZSWIM9, TMTC4, SUMO2, C3,
DBN1, TAOK3, SETD5, SPG7, KCNH8, LCORL, BARX1, PXDN, ZNF846, MCF2L, NKX2-4, ELL, H3C7, E2F8, USP13, SLIT3, SP4, DOP1B, MEX3D, PCGF3, TULP1, TMEM200C, BCLAF3, NXPH4, LRRC75A,
BATF3, HRH3, TCF7L2, XPO1, SPDYE10, TMSB15B, UBQLN4, RGS19, OPRL1, DOCK11, PTPN3, PALM2AKAP2, PLEKHA7, RASA4, RASA4B, DSC3, AMFR, BEGAIN, GPR161, TMEM141, AHDC1, ZNF703, CHST1, ALYREF, FGFR2,
FAM217B, AIFM3, NCOR2, SDC3, LMBR1, RGS12, EGLN3, PGBD5, H4C15, MYO1E, WIPF1, KPNA4, PSMD13, SIRT3, SCAI, PARD3, CYRIA, PNMA6E, REPS1, YBX2, HNRNPC, GIT1, CCNI, TOX3, SH3D19,
REV1, CPNE7, VPS9D1, LOXL4, REEP6, H2AB2, VDR, SLC12A7, MYZAP, UBE2Q1, RASGEF1A, C1D, TBC1D16, NKX6-2, ZNF768, WIPI1, IGSF3, DRC4, XKR4, CYB561, CSNK2A2, CHST9, ALKAL2, SLC9D1, PPP1R1A,
ELMO1, PHF2, DLK2, ANKRD36C, FLRT1, PRKCZ, GDNF, ALS2CL, RPS6KA5, ONECUT2, SELENON, CNOT6L, RGS17, DHX15, SIN3A, RGS9BP, ZBTB20, NAB2, LYNX1, RNF157, MC5R, PKMYT1, COPZ2, TLCD2, PSME4,
PRDM10, TMEM18, MBOAT2, FADS6, GAB2, CD99L2, DNLZ, PITPNA, FBXO36, KMT2B, PHF13, USP48, SLC38A2, AK3, ARHGAP35, WDR81, LPAR1, LMF2, ID2, STRN4, DIRAS1, L1CAM, GPR173, DPEP3, FOXO6,
RFPL3, NEMP1, RSRC1, RPL7A, LPAR2, MYBPC2, CYTH3, POMGNT2, DCUN1D2, NBPF10, SLC7A1, SLC25A25, PIM2, AP3D1, MAP3K12, ZNF667, SHANK2, FAM120A, KATNAL2, DYRK1B, AK8, BID, TMED1, PHF23, SMCO4,
THRB, RGS11, GALNS, BNC1, KDELR2, RBFOX3, MAPK8IP2, TSTD1, CEP170B, KLF10, SMIM44, RBPMS2, RNF126, NCOA3, GPR155, BMP2K, INPP5A, TCEAL6, HCST, KPNA1, SLC6A3, MCRIP1, AEBP1, PCYT2, SMIM10L2B,
KRTAP5-1, DACT3, ELOVL2, GALNT9, USF3, TNFSF4, MRPL41, HYOU1, CFAP20, CADM4, DLGAP3, STK32C, PLAG1, RBM24, STK32A, NTN3, SHISA9, RET, FEM1C, VIPR2, TMIE, CACNA2D3, FKBP8, NRBP2, ATP6V1E2,
TMEM200B, MAFG, SAMD1, CTAG2, SULT4A1, FAM131B, RHEB, ATRX, FLII, EZH2, LMNA, WNT10A, TLE5, ZNF337, COL5A3, SSBP2, LAMA5, TCEA2, PPP1R35, TCN2, PES1, LRRC4, RRBP1, SLC6A20, UNC79,
BTBD7, WNT3A, DLG5, TBC1D9B, UBR5, CRTAC1, EPPK1, CLCF1, CHRM1, RASSF2, SS18L1, ABCB10, MYO18A, MTUS1, GRB10, SALL1, TNS3, LYNX1-SLURP2, MAGEA3, ACYP2, NRG3, RCAN1, ACE, POLK, CFAP90,
SEMA3G, PPP1R9B, CCNQ, FHIP1A, TSSK3, EDF1, KMT2C, QSOX2, CNKSR3, KCNN4, UBL4A, FGF22, C2CD4C, KCTD9, CAMK2G, ZDHHC11B, PEBP4, JAKMIP1, DGKD, TPPP, GAL3ST3, PLA2R1, AUTS2, CORO1C, CERS6,
POLR1D, RHPN2, RAMP3, ABCD1, GPRIN2, DCAF1, YWHAG, TSNARE1, ERFE, SSX2IP, CRLF3, CASTOR1, GAK, UFSP1, TIGD5, ATL2, IGDCC4, SCT, PTGER1, DDX6, MAP3K1, SVIP, FGF19, WASF1, RPS6KA3,
SHB, MRPL30, CT45A10, CAMK1D, CAMKV, PRKAA2, PLPP3, COL4A3, LGI2, PALM, FLOT1, SLC7A5, KIAA1958, ABHD12, FRRS1L, SEMA7A, TEX2, ADD2, SUSD6, KLF12, ZIC2, NRCAM, KCNH4, FAM110C, RAP1GAP,
EPHB2, BRD3, TRIM33, CHRM4, ARHGAP12, GINS1, STX6, AVPR2, RUVBL1, BRSK2, CDH2, TJP2, ADAMTSL5, ABI1, MYCBP2, SNTG2, TMEM120A, LMNB2, SEMA5A, MAPKAPK2, TRIM6-TRIM34, RAB20, UBTD2, TTC7A, FAM89A,
ATP4A, LIMD2, MYL9, DIPK1C, DNAJC14, MEGF6, FSTL3, CUX2, MNT, MRPL38, SH2D3A, LSM14B, USP35, GOLGA8A, SDC1, E2F2, HPN, EEPD1, MYO9A, PCSK4, MICALL2, TONSL, RNF208, SCAF4, SDK2,
AGRN, STMN1, ZHX1, CHD1, TPPP3, RELN, LPCAT4, GFPT1, KCTD11, FBXO3, KHSRP, SRSF2, SYNE3, SH3PXD2B, FOXP1, PCDH1, GSAP, TUG1, POU6F1, ILRUN, ENAH, DGLUCY, STK24, DAPK3, TMCC1,
ATP9A, TMEM175, ZNF318, CNTN4, NSD3, CYBA, HSF1, TRIM3, BICDL2, COLEC12, LMX1B, SFMBT1, ANKRD33B, INHBB, HSPA1A, KCNQ2, GLIS1, TAF9, AK6, LRRC75B, C1QTNF6, CLSTN1, PABPC1L2B, MEX3A, WNT7B,
SBK2, KANSL1, PEMT, ASPNAT, PLD6, MED13, ZNF605, CHFR, PPFIA2, ZFAND2A, AGPAT2, OTUD4, LTBP3, RAVER1, SCMH1, HSF4, NCKAP1, GGN, DENND1B, UBXN6, USP34, SDC4, CARD10, KCND3, RAB11FIP1,
SMURF2, CDC42EP4, TMEM243, SPRED3, FLT4, GRIN2C, NHS, HDHD3, PURG, WRN, JPH1, PRAG1, WDR27, CACNA1S, MED13L, SLC4A7, CLIP1, AMZ2, MBOAT7, PCBD1, SGCE, FXYD7, CBLN1, KLF13, MAPK12,
TNNI3, RGS7, KCNK13, HACD1, PFKL, MDGA1, TXNL4A, CHRFAM7A, SMKR1, NKX2-1, NTAQ1, OGFOD3, ATOSB, TMUB1, TRPV4, FGF3, PANK4, DDX19B, AARS1, TRPM5, KCNQ1, WDR1, ACTRT3, DGKE, SLC25A1,
METTL27, CEP55, SRRM4, ADGRE3, NRTN, NAPB, TLCD3A, KNDC1, ATG4B, THAP4, EPB41L2, AKT3, CPSF7, SDHAF2, IQSEC1, PYCR3, MAP3K2, CDC40, KANK2, CD63, HNRNPL, PNMA6F, COL4A4, CLPTM1L, DENND1A,
MKNK1, MOB3C, LY6H, PHLDB3, CDK4, MEX3B, FBXW7, NANOS1, MYO1D, PPP1R13B, AHCTF1, RRAGD, ZFPM1, SNAP91, ZFTRAF1, HOXB9, SPTBN1, CDK13, LARP6, CPNE1, MAFA, KANK3, MIER2, PIP5K1C, SRCIN1,
CELSR3, SHISA6, FOXD2, TOLLIP, FBXO17, COL11A2, SH2D5, SP3, SYT5, MTCL2, PTGIR, SLC35B2, GNPDA1, LONRF1, FOSL1, NAIF1, SLC66A2, PYGM, ELOB, LHX9, HES4, ZNF148, SPTSSA, RBX1, APOLD1,
SBNO1, SEC63, IGDCC3, PLXNB2, PLPPR3, SLFN11, ASAP1, FOXP2, NR4A2, GRIK4, NCALD, UBE2N, STX2, MPP3, HBA2, CD209, PITPNM2, PIEZO1, SOX18, OCA2, KMT2D, MADCAM1, RPL15, DUSP7, ARF3,
RNASEH1, GAMT, PEG10, ULBP3, INO80, BICD2, MMP28, MIXL1, ICOSLG, SOX1, SLC45A3, NUP210, KCTD7, SLC43A2, LRRC3C, MMP24, CASK, UBQLN1, ZSWIM6, NUMBL, CASKIN2, HSD17B14, IFFO2, MEAF6, NEDD8,
NEDD8-MDP1, GMPR2, FN3KRP, MYDGF, PLIN3, TRMT61A, SLAIN1, NME3, CIZ1, RAP1GDS1, HEXD, BEND3, HNRNPA2B1, PYCR2, HID1, GALE, KRABD3, ATP5PD, CT45A7, PLCD1, FAM168A, TIPE1, MAPK11, SCAF1, CDC42BPG,
SLBP, SEMA4G, DPCD, ETNK2, IRS2, ACTN1, LMF1, DUSP13B, IFT81, SOX8, TCERG1L, KAT2A, INSM1, PTBP3, NIPSNAP1, SP9, CDK2AP1, COMMD7, ARFGAP1, DOCK6, FGF21, EEF1A2, TMEM256, RHBDF1, BOP1,
AKAP8, CKB, FYTTD1, TCF20, BRF1, ZDHHC20, CIMIP3, PTPRN, SCARF2, KDM1B, TPMT, FBXL14, TENT5A, XPO6, WNK1, SH3KBP1, CYP27C1, AGO2, CCDC57, SACK1H, GRIN2B, STRBP, TOM1L2, CASZ1, KLHL29,
SLC9A3, FOXP4, ZCCHC24, SPNS2, NUMA1, DRC3, ATP2B1, VAV2, PROCA1, ELAVL3, EZH1, CSK, RNASET2, KCNIP2, PPY, DPYSL4, HES6, TMEM215, SLC22A23, PKD1, DDN, ITGA5, NACAD, SLC7A10, KIAA0753,
TXNDC17, ARPIN-AP3S2, NUDT3, HELZ, EMILIN3, TEX22, RIMS2, CTU2, MAG, PHGDH, COPB1, FZD5, SORCS2, DNAAF3, ACAN, FOXD3, IGF1R, TMEM54, NTNG2, RAI2, LRRC37B, KIF13A, SNX4, HOMER3, RPRML,
GBX1, A4GALT, URGCP-MRPS24, ZNF860, TMEM240, HBA1, ADCY7, PRSS56, UNC5A, ASXL1, ANKRD60, FASN, GGACT, NTRK3, CXCL12, DGCR6L, PITPNM1, INSYN1, EP300, POC1B-GALNT4, TOP2B, DNMT3A, SNTA1, FOS, ARHGAP30,
LRTOMT, LRRC51, MSRB1, HACL2, MAPK9, PDS5A, GPR68, SPIB, EHBP1L1, CTNNAL1, ABLIM2, ARHGAP32, RABEP1, CHKA, CACFD1, NTSR2, BRD10, LRATD2, UBTF, EHMT2, KCTD21, LAMTOR3, LRRC45, ENTPD2, GPSM1,
ELL2, DIDO1, PRKCE, DTNB, USP9X, PAQR7, UBE2QL1, SORCS3, PTCHD1, GPR157, RRM2B, ARVCF, ANXA11, SOCS1, MED26, UNG, C1QTNF8, ZNF524, STON2, SVIL, PDLIM7, CCDC85C, MZT2A, SKIDA1, LAMC1,
ADRA1D, ATXN3, GALK1, S1PR2, TFAP4, SMARCD2, UNCX, AP4M1, SLC12A4, SEPTIN6, FANCB, MOSPD2, ZNF260, ECHS1, TCAF2, PHLDA2, DBNDD1, PDZD4, TCEA3, CPLX1, GMFG, IFT46, PIP4P1, HAND2, ZBTB45,
ENO3, QTMAN, KLHDC3, STX5, ZNF557, MBD3L3, FTL, TTC28, RALY, PUSL1, TOX, PTPRS, SLC35D3, SOD2, BTBD2, DGCR2, SLC41A2, RNF216, RRAD, MECOM, BPTF, UXS1, RAD21, TANC2, ICAM5,
ZZZ3, IRX1, FRMD3, SLC41A1, ABCC4, VKORC1L1, LAPTM4A, SOAT2, AGPAT4, MYL6, YWHAE, DNMT3B, RCC2, CACNA2D2, BCL6B, NAA38, ATP2B3, XKR7, TSPAN7, FBL, CERK, MARCKSL1, CDC42BPB, FUT7, UNC13A,
SYT7, RAD17, RAB11FIP4, DICER1, NAP1L4, ZNF496, SLITRK4, RICTOR, MMP15, LYPD2, CHSY1, SLC25A22, MANEAL, NCOA2, DRAP1, GJA4, IER2, STX10, RIMS3, PRR36, LRP8, SYT15, CA2, BACH2, DZIP1L,
SH3GL1, AP1S3, APCDD1, RNF166, PTF1A, RFLNA, DLL3, LGR4, HOMER1, ADRA2C, FAM219A, LARP1, KIF21B, SLC24A3, SYP, ANKRD40, TTC9, TMEM88, TSHZ3, TPTEP2-CSNK1E, RAPSN, LHX3, DAGLB, RNF24, MSL1,
TPSG1, MAD2L2, ZDHHC9, EFNA1, MTA3, VANGL2, PSMA7, CYB5R3, PRDM12, SAMD4A, EMD, PKP3, H3C13, KBTBD11, ISM1, NPAS2, FKRP, FBRSL1, C2CD2, TEX38, TCF15, PBX3, VEZF1, NPIPA8, ANP32E,
ST20-MTHFS, ABO, TMEM52, ATP2A3, KRT9, SYCE1, GRIK3, PHKA2, MEIOC, GPR3, ADAM33, PACSIN1, CPAMD8, TMEM187, BAHD1, HTR1D, SIX5, LRFN2, DNM1, FBXL13, KCNG3, KCNMA1, TP73, POTEI, PEAK1,
ABHD11, SLC17A5, GNG13, SMAD7, TSEN54, AHNAK2, HSPBP1, MTCH1, AQP5, CEP72, SMG1, NPTX1, TMC4, OSBPL1A, JMJD6, RTP3, ZNF333, DIPK1B, UBE2G1, CDKN2D, USP54, DPYSL2, PNMA2, HP1BP3, CELSR1,
SYNGAP1, RFPL2, BEAN1, ZNF438, BCOR, COBL, WNT9A, B3GALNT2, SMAGP, HMGCL, RHOBTB1, ATXN10, BBS9, P3H4, GTF2IRD2B, EDN3, SHTN1, CAPZB, EGR3, TELO2, MBD5, TSHZ2, CCDC88C, EBF4, NHLH1,
EIF4B, IFI27L2, SLC25A15, MRPS24, ROGDI, XKR6, KRTAP5-4, MEGF8, GOLT1A, DERL2, GFI1, COPG2, RIPK4, ADGRB3, MERTK, DTNBP1, MIS12, GLI2, SCN3B, CBL, TMEM41B, RELL1, TMEM237, ANKS1B, CENPT,
RBMY1D, GNA13, AFAP1L2, HMX3, HRNR, LKAAEAR1, UPF2, PRR12, TOX2, FOXL2, ADM2, IGF2BP1, GJA3, LRRC71, SGCB, ANKRD28, MSANTD2, BTC, TAGLN2, MELTF, PPIC, IRF2, BLCAP, TRERF1, EPHA2,
CHRND, USP36, VDAC1, ADGRB2, POLR2E, TMPRSS9, ARL8A, CDT1, COMMD3-BMI1, ARHGAP21, PRND, TJP1, JUND, DAZ3, CLPX, ARHGDIG, ZNF146, NALCN, TFR2, PTGER4, F8A1, EPB41L4B, ZNF41, SLC4A1, FAR2,
USP46, CDIP1, RALGDS, BCORL1, ERCC2, NUFIP2, ST6GAL2, DOK4, FXYD5, MSANTD3-TMEFF1, GADD45B, TAMALIN, EPN1, KMT2A, RASGEF1C, ZBTB7A, TRIM11, TKT, AXIN1, ISY1-RAB43, MAB21L4, KCNA7, UBE2S, SIM2, PPIE,
FAM53B, APP, PRKRA, PJVK, LHX1, IMMP2L, ZBTB9, CITED2, PEAR1, KRTAP5-11, HTR7, INO80D, PPP1R1C, NUP153, FCHSD2, DOCK4, MYO10, UCK1, CNRIP1, IRF2BP2, SLC20A2, ANPEP, TVP23C-CDRT4, ANKLE2, DENND4B,
EVI5L, SAP25, AJAP1, LCNL1, ACOT12, MORC4, ZNF316, WRAP73, BBLN, FNIP2, ZNF644, TRIB1, SIK3, SCX, SLC6A9, POLR2J, SRMS, DPY19L2, PHPT1, ATP5F1D, MXRA7, PHYKPL, DIPK2A, SERTAD3, WNT7A,
GFOD1, B3GNT9, TCF7, CNIH2, IRF6, FLNA, P4HA3, NPPC, CHN1, CPT1B, ASPH, KIAA0040, CELF3, DIPK1A, SPATA2L, SMIM29, ANKS3, DNAAF8, THNSL2, TXNDC11, SHISA7, FBXL8, EVL, SOCS3, APEH,
TMCC3, SLC22A15, RBM15, FBP1, MORC2, NKD1, SV2C, LRPAP1, EFNA2, PHF10, SLC44A4, MEIS3, FKBP10, CEP104, FOXC1, DNMT1, MTMR12, NKAIN4, FOXJ3, EBNA1BP2, TBC1D10A, PRKAA1, RHOG, GMPPA, HDAC3,
RELL2, BLTP2, DFFB, PPAN-P2RY11, PRICKLE2, LHX4, TANGO2, DESI2, TIGD2, FAM13A, ACSF2, ZFAT, ZMYND19, CEP95, ZFYVE1, ERCC8, NDUFAF2, SEMA4D, SNAI1, CREB3L4, TMTC1, NIN, FAM53A, KRTAP5-2, CDK17,
FUT1, IVNS1ABP, POLR3H, FAM47E-STBD1, SCAMP5, SCRT1, WEE1, SPTAN1, ATXN7L3, MSI1, TMEM184A, ANXA5, ABRAXAS2, LMAN2L, RP9, NGB, CDK6, CCDC92B, CASP3, RAPGEF5, LAGE3, CSRNP1, DCAF5, EPHA6, PCDHA4,
SH3BP2, HMX2, IDI1, WDR37, HDGFL3, CENPV, SSH1, ZNF746, CD47, HBEGF, MAOB, PKDCC, SUSD3, DAZ1, TRIO, SORT1, TEX54, GPR12, MEF2A, UBE2M, CTTNBP2, TIMP2, RASA3, LRCH2, DDTL,
SYNGR1, NHSL3, ZNF697, RHOD, CLIP2, ELF4, TTC9B, ARMCX6, NSMF, SLC39A11, XYLT1, PLEKHA2, PTCH1, F8A2, BMP7, EIF3J, LRRN2, LHX6, RBBP7, OLFM1, RFX4, ST8SIA3, UQCC5, N4BP2L1, EIF2AK2,
SLC1A2, RADIL, AP1S2, RELA, DMPK, PAWR, ANKS6, DNAJC21, KLHL14, CBX6, SYT2, KCNC3, MAGEA12, CSAG1, MSL3, CCDC158, GSG1L, VPS26B, PIANP, EMC3, NNMT, SDCCAG8, ANKRD16, KCNK17, HIP1,
PRXL2B, BNC2, ZNF671, BRME1, STK10, USP6NL, QNG1, SLC25A29, FST, MRPL40, VSTM4, DEDD, CASTOR2, ZNF827, NHLRC1, BRCC3, NBPF20, ZNF277, IGSF9B, PPA1, MGLL, GRIP2, NPLOC4, ARHGEF11, ZNF384,
PPP1R3F, INPP4B, FRS2, PIK3CB, RIMKLA, APBA1, BRD3OS, MAP3K5, TNFRSF4, SLC15A1, SCGB1D1, GADD45G, TUBB4A, EIF5A2, CLIP3, FZD4, C1QL1, WNT4, ADAMTS16, WDR59, SETD2, NINL, RMND5A, RNPC3, HR,
CCM2, PDLIM1, TUBA1B, TARBP1, DUSP3, HACD2, BCL7B, ANKRD34B, DNMBP, C1QTNF5, SETD1B, HDAC4, RNF103-CHMP3, ZNF385B, MYLK3, ADAM10, COPRS, PHLDA3, NR4A3, KRTAP10-11, ZNF598, NPW, FAM193B, SH2D6, UNC119B,
AP2A1, TSPAN9, TEAD2, NOSIP, HOOK2, SEC22C, SLC38A8, METRNL, RBM10, FANCE, ZBED4, YES1, CHCHD7, SLC1A4, RAP2B, CNOT12, HCFC1, H6PD, POTEG, SAMD10, MSMO1, DSCAM, FAM241A, CXCR3, LOC390937,
DLEU7, YIF1A, KCNH6, ELAVL1, ZBTB17, ID4, ORC4, HMGB2, EVA1B, ZNF521, TCL1B, FGD5, SLC6A4, SLC7A4, FDXR, MTDH, DVL1, HIC1, PPP1R14B, QRICH1, R3HDM2, BAIAP3, SHISA5, PRDM8, BCL7C,
SERINC5, NCKAP5L, ARMCX2, TXN2, STARD13, FOXO1, TSPAN14, CHTF18, FBN1, HSD17B4, CDK9, DUSP5, EIF4E, DYNC1LI2, NAT9, ENO1, UGDH, GRIK5, ZBTB7B, NTAN1, SLC24A4, BHLHA15, FANCI, SYNE1, CASP6,
PGP, EEF1AKMT2, ADCY8, CATSPERQ, PIEZO2, ZNF692, ARGLU1, PGGHG, MZT2B, PLXND1, SPI1, ZNF385A, KLF6, FBH1, HECTD4, SOCS6, DHFR, FAM78A, CACNA1G, SIRT5, ACER3, TRPC4AP, DHRS12, NYAP1, CDH17,
KCNC4, LPIN2, SCML1, SLC7A2, HSPA1L, RAB35, LRRC14, PLXNB1, P2RX4, KLK1, ASIC4, C1QL4, PSMG2, SPIRE1, UTF1, EEA1, CIB1, RING1, RPAP3, SESN1, CEP57L1, SMIM17, EHMT1, NHERF1, SYT6,
VPS26C, IL11, SYN2, DCUN1D3, ERI2, STN1, B4GAT1, GAD2, METRN, EFS, COL1A1, GSC2, VAMP1, MB21D2, CACNG8, PBX2, CTDSP2, FOXL2NB, SPTB, TNFRSF25, CPNE2, POLR1A, PPHLN1, YAF2, MACROH2A1,
FIGNL1, MARCHF6, TRIR, PDE9A, PPP2R5A, HOXA4, TMEM130, PSMB10, SAMD4B, ACSL3, TEX28, RNF130, GLTP, HOXC6, CAPRIN1, AJUBA, KIF21A, IGF2BP2, UBE3C, ALX4, EIF6, IBA57, IRF2BP1, ZNF652, CKM,
LYSMD4, PDIA4, GET4, NGF, BCL10, ATP8B2, CLOCK, MCOLN3, PTPN21, SRGAP2, ADCYAP1R1, FXR2, SYNJ2, KAT2B, ZMAT1, EXPH5, B4GALT6, DHRS13, KCP, RDX, FLCN, BMP2, TTC7B, WEE2, DENND11,
ZNF506, DUSP8, MYBBP1A, POU3F3, TFE3, LCAT, NUAK1, ALG12, LLGL2, ZNF511, CTF1, SEZ6L, BSDC1, FN1, CSRP2, HHIP, CWC25, KCTD10, UBE3B, TNFRSF12A, ATF6B, HPS1, FSTL1, PUM1, CCDC166,
ENTREP2, UBE2H, ZBTB39, AKIRIN1, DEAF1, RTL10, HMGA2, ANK1, MAP3K10, GOLGA3, PIGP, MMEL1, EPS8L1, DEXI, EMX1, PIGU, NRG4, TMEM266, ASIC1, B4GALNT1, CHST15, AMDHD1, FLOT2, TMBIM6, RFX8,
SVBP, SLC32A1, TMC6, ERO1A, HDGFL2, LRRC23, BOLA2B, FBXW4, SYDE2, FASTK, REEP5, TYSND1, PDXK, HAUS7, QKI, MLLT3, LFNG, FXYD6-FXYD2, PROC, FAXC, PCOLCE, MAP2K2, ARFGEF1, CCDC88A, MPST,
HAPLN3, ARID3B, LATS2, HES7, IRX4, TAF10, KRT17, DUSP16, GIGYF1, EIF4E1B, NKX3-2, CABP7, GABBR2, SOX13, FADD, SUSD1, PDLIM3, CDKL5, MACROD1, NFIX, GJB2, IFITM5, NIPBL, NDRG2, PWWP2A,
PPP1CC, CYS1, ARFGEF2, MTA2, GIPC1, RIMBP3C, RIMBP3, CYP2U1, CBFA2T3, S100A2, CD164L2, BIN1, ANOS1, BRAT1, FOXE1, RNASE12, S100A10, STARD7, DALRD3, EPB41L3, SRSF1, OPLAH, KRT1, ST8SIA6, SMARCC1,
RAB11FIP3, CPSF3, SLC5A7, LAD1, ELOVL1, HDAC7, GYS1, APOE, PLAGL1, GDF7, TEAD1, ADAMTS7, ANTXR1, NTF4, CHML, ZFP36, PSMG1, ERRFI1, NFKBIE, HOOK1, HNRNPR, NT5C3A, BSPH1, DUSP4, HIVEP3,
RIMS1, NLGN2, ZNF808, GMIP, STAU2, TMEM41A, NOVA2, ZYX, CCND1, ANAPC4, PIGQ, NHLRC4, BAG1, COPS7B, ZMIZ2, PPP1R2B, GUCY1A2, ULK1, EPOR, MAN2B2, FGF18, DENND2C, ZNF274, SLC52A2, ZC3H7A,
PTTG1IP, NPAS4, USP17L30, RGPD6, PIK3R1, NKAIN2, GINS2, GSE1, LMCD1, FOXO3, SLC15A4, CDX1, ACVR1C, SDK1, CEP43, MTNAP1, SPATA31A6, CCNE2, ARRB1, NFE2, COPZ1, LYPLA1, RFFL, PPIP5K1, UXT,
CHST14, OTUD5, ZNF445, ADSS2, VASN, FAM9C, GAA, CETN3, SYT3, SCML2, EGFLAM, LSM5, AVL9, MIMS2, YPEL1, GRIFIN, NUDT16, ARCN1, SLC44A2, CNN3, STAC2, MRC2, SQLE, ACOT7, PXMP2,
POLE, TENT4A, GEMIN7, SURF4, USP17L26, CLMN, GGA1, TRAM2, RPS6KA2, CFAP45, CDKN1C, ABLIM1, SMAD9, ABHD17A, PARP1, DNAH2, MAF, LRIG3, MVB12B, PLIN4, DLGAP4, ADA, DENND2D, EPS15L1, RBPJL,
GCAT, DCP1B, MSL2, EPB42, MKLN1, MDM2, EDA2R, FZD10, ELOVL6, LMTK1, HSF5, PITX1, RIPOR3, MTHFD1, HARBI1, MYOG, VEGFC, XRCC2, ACVR2A, KCNT1, ABCA2, RECQL4, FANCA, FAM193A, CTSZ,
WASL, HAGH, CDC34, SEZ6L2, IKBKB, F3, FAT1, OLA1, HOXC8, PTGIS, EGR1, TMEM47, FBLIM1, DHH, PLCB3, IER3IP1, ANKRD29, NUB1, WASHC1, CCDC102A, TKTL1, MSLN, PNMA5, NOXO1, FAM13C,
CC2D1B, ATG16L1, APBB1, SRGAP2C, YWHAZ, NTN4, PRR5, EML2, GLRX2, PRDM15, KRI1, TGIF2-RAB5IF, ELOVL7, DENND5A, NHSL1, UBE2E2, KPTN, CDH22, MNMIP1, TRABD2A, SRSF4, CLDN7, SPATA31A7, SPATA31A5, GPR132,
NSUN2, RASSF3, TMPPE, GLB1, YDJC, PRIMA1, SLC6A17, MACIR, PPP6R1, ITSN2, CLINT1, PPP1R14C, PTPMT1, TMEM267, FBXL20, SF3A2, RAB6B, SLC2A4RG, GNPNAT1, REL, OCIAD2, EPHB4, GPANK1, ADGRG6, B3GNT7,
CRYGN, PDIA3, GPR139, ARHGEF40, MSTO1, GPCPD1, JUP, HYCC1, DCTD, FZD9, WNT11, MYO5B, TMEM132B, IRS1, CATSPERZ, TWIST1, CACNG7, WDR86, NPTX2, SELENOW, ZGPAT, RILPL1, SAR1A, ANXA6, CHI3L1,
LAMTOR2, B3GALT1, POLGARF, SMAD2, LRRK1, RRAGC, LRRFIP1, STX1B, GLS2, CLDND2, NPAS3, ACADVL, EML3, DCBLD2, LHCGR, GOLGA6L22, SCAPER, HOXA10, HOXA10-HOXA9, IGFBP4, SEZ6, RNF228, GAB3, HCRTR1, GLDC,
TRMT2A, MPRIP, DUSP9, SPIN3, RBM38, SKA2, VWA1, SLC16A3, MEF2D, RALGPS1, PROSER3, HSPB6, MPC1, ERMAP, AHI1, LINGO1, LLGL1, NPY5R, RGL2, SLC7A14, SNAP29, STAT2, CFP, GREB1L, PHF21A,
GPR75, PSD4, GNB1L, HCN4, HUWE1, CIAO1, SOX9, GAREM1, TASOR, DMTN, LCN10, IL2RB, NCOA6, TFAP2A, SNCB, TTC34, IL15RA, SPG21, XRCC3, ZFYVE21, ADI1, ANXA8L1, CCZ1B, KLF3, SUSD4,
RBL1, IGFBP7, ZNF852, UBE2J2, LNX2, PSIP1, MAN1A2, ADAMTS17, NRIP1, ADARB1, REV3L, DOCK7, FLT1, GABRE, ESRP1, CERT1, BGN, ANO9, MAP4, TBC1D10B, MYL11, ITGB1BP1, GFRA3, CNIH3, RCOR2,
ADAMTS8, GK, CD24, ANKRD63, SLCO5A1, EPX, NMUR1, FAM20C, HOOK3, DAND5, SCRIB, PLD5, MAX, UNC93B1, PPP4R3A, SRSF10, ZFR, SPRN, TNFRSF14, NPFFR1, RUVBL2, FAM240C, KCTD19, LRRC36, PTPN7
